TIGD4 (Homo sapiens): relations recorded in MSigDB transcription factor motif sets

TIGD4 has its expression controlled by ELK1; FOXO3; FOXO4; NF1; PAX4; SP1.